Organism: Xenopus laevis
Source: Gene Ontology annotations
Aspect: molecular function
Evidence codes: ISS sequence or structural similarity

Genes annotated directly (1):
- slc5a8.L (solute carrier family 5 member 8, gene 1 L homeolog): enables, ISS

GO term: monocarboxylate:sodium symporter activity
Enables the transfer of a solute or solutes from one side of a membrane to the other according to the reaction: monocarboxylate(out) + Na+(out) = monocarboxylate(in) + Na+(in).
Identifier: GO:0140161
Parent terms: is a organic acid:sodium symporter activity; is a monocarboxylic acid transmembrane transporter activity
